GO term: myelin sheath adaxonal region
Species: Macaca mulatta
Database: Gene Ontology annotations
Description: The region of the myelin sheath nearest to the axon.
Identifier: GO:0035749
Parent terms: is a cellular anatomical structure; part of myelin sheath
Aspect: cellular component
Evidence codes: IEA electronic annotation

Genes annotated directly (2):
- ANXA2 (annexin A2): located in, IEA
- PALS1 (protein associated with LIN7 1, MAGUK p55 family member): located in, IEA
